Organism: Drosophila melanogaster
Source: FlyBase phenotype annotations (phenotypic class, or the anatomical structure affected)

Genes whose perturbation gives this phenotype (5):
- Vps24 (Vacuolar protein sorting 24): Vps24<1> (adult stage) PMID:33956855
- Sap-r (Saposin-related): Sap-r<2.2> (adult stage) PMID:28389479
- Nmnat (Nicotinamide mononucleotide adenylyltransferase): Nmnat<1> (adult stage, somatic clone) PMID:28683272; Nmnat<Δ4790-1> (adult stage, somatic clone) PMID:28683272
- Sod1 (Superoxide dismutase 1): Sod1<G85R> (larval stage) PMID:36868541
- Mitofilin (mitofilin): Mitofilin<LL02849> (third instar larval stage) PMID:29456190

Phenotype: neuronal cell body
